# TEC

Organism: Homo sapiens
Source: Harmonizome dataset MSigDB Cancer Gene Co-expression Modules
Set type: co-expressed gene
Association: gene-gene associations by co-expression of genes across collections of microarray samples
Measurement: gene expression by microarray or RNA-seq

tec protein tyrosine kinase. The protein encoded by this gene belongs to the Tec family of non-receptor protein-tyrosine kinases containing a pleckstrin homology domain. Tec family kinases are involved in the intracellular signaling mechanisms of cytokine receptors, lymphocyte surface antigens, heterotrimeric G-protein coupled receptors, and integrin molecules. They are also key players in the regulation of the immune functions. Tec kinase is an integral component of T cell signaling and has a distinct role in T cell activation. This gene may be associated with myelodysplastic syndrome. [provided by RefSeq, Jul 2008] (NCBI Entrez Gene Database, 7006)

Genes (32):
- ADCYAP1 (adenylate cyclase activating polypeptide 1)
- APOC3 (apolipoprotein C3)
- AVPR1B (arginine vasopressin receptor 1B)
- CCR9 (C-C motif chemokine receptor 9)
- CD8B (CD8 subunit beta)
- CHIC1 (cysteine rich hydrophobic domain 1)
- CHRM5 (cholinergic receptor muscarinic 5)
- DGCR6 (DiGeorge syndrome critical region gene 6)
- FANCC (FA complementation group C)
- FCGR2A (Fc gamma receptor IIa)
- FEV (FEV transcription factor, ETS family member)
- GRM4 (glutamate metabotropic receptor 4)
- HMGA2 (high mobility group AT-hook 2)
- IFNA21 (interferon alpha 21)
- KRT83 (keratin 83)
- MADD (MAP kinase activating death domain)
- MPP2 (MAGUK p55 scaffold protein 2)
- MVK (mevalonate kinase)
- MYH7 (myosin heavy chain 7)
- NDUFA1 (NADH:ubiquinone oxidoreductase subunit A1)
- NR4A3 (nuclear receptor subfamily 4 group A member 3)
- NRF1 (nuclear respiratory factor 1)
- PDE6B (phosphodiesterase 6B)
- PTPRU (protein tyrosine phosphatase receptor type U)
- RING1 (ring finger protein 1)
- SLC17A2 (solute carrier family 17 member 2)
- SLC18A1 (solute carrier family 18 member A1)
- SLC2A4 (solute carrier family 2 member 4)
- SLC30A3 (solute carrier family 30 member 3)
- TMEM106A (transmembrane protein 106A)
- VAV1 (vav guanine nucleotide exchange factor 1)
- ZNF8 (zinc finger protein 8)

Link: http://www.broadinstitute.org/gsea/msigdb/cards/GCM_TEC
